spermatogenic failure 63
Rattus norvegicus, Rat Genome Database disease ontology annotations

A spermatogenic failure characterized by male infertility due to severe oligozoospermia with markedly reduced progressive sperm motility that has material basis in homozygous or compound heterozygous mutation in the RPL10L gene on chromosome 14q21.2.

Identifier: DOID:0112356
Synonyms: SPGF63
Parent terms: is a autosomal recessive disease; is a spermatogenic failure
Evidence codes: ISO sequence orthology

Genes annotated directly (1):
- Rpl10l (ribosomal protein L10 like): ISO from OMIM
